congenital contractural arachnodactyly
Xenopus tropicalis, Alliance of Genome Resources disease annotations

A distal arthrogryposis characterized by contractures, arachnodactyly, scoliosis, and crumpled ears that has material basis in heterozygous mutation in the FBN2 gene on chromosome 5q23.3.

Identifier: DOID:0111595
Synonyms: Beals-Hecht syndrome; Beals syndrome; CCA; contractural arachnodactyly, Beals type; DA9; distal arthrogryposis type 9
Parent terms: is a distal arthrogryposis; is a autosomal dominant disease; is a physical disorder; is a Arachnodactyly; is a Contracture
Evidence codes: IEA electronic annotation

Associated genes (1):
- fbn2 (fibrillin 2 (congenital contractural arachnodactyly)): implicated via orthology, IEA based on FBN2 (Hsa)
